# ABarpapapa

Organism: Caenorhabditis elegans
Source: Alliance of Genome Resources curated wild-type expression

embryonic cell

Genes expressed here (2):
- egl-18 (Putative transcription factor egl-18): (Nematoda Life Stage, in situ reporter) PMID:11532911
- elt-6 (Transcription factor elt-6): (Nematoda Life Stage, in situ reporter) PMID:11532911

Identifier: WBbt:0006545
Parent terms: is a embryonic cell
